Organism: Homo sapiens
Source: miEAA, NPInter mature

microRNAs (9):
hsa-miR-1306-3p, hsa-miR-1909-3p, hsa-miR-2355-5p, hsa-miR-3065-3p, hsa-miR-3116, hsa-miR-4458, hsa-miR-4500, hsa-miR-765, hsa-miR-98-5p

microRNA set: ETNK2
